# dendrite

Organism: Homo sapiens
Source: Harmonizome dataset GO Cellular Component Annotations 2015
Set type: cellular component

A neuron projection that has a short, tapering, often branched, morphology, receives and integrates signals from other neurons or from sensory stimuli, and conducts a nerve impulse towards the axon or the cell body. In most neurons, the impulse is conveyed from dendrites to axon via the cell body, but in some types of unipolar neuron, the impulse does not travel via the cell body. (Gene Ontology, GO_0030425)

Genes (260):
ACAD9, ACVRL1, ADCY10, ADCY2, ADCY4, ALS2, AMFR, ANK3, APOD, APOE, AQP11, ARHGEF15, ATCAY, ATXN10, ATXN1L, AVP, AZIN2, BDNF, BECN1, BEGAIN, BGLAP, BMPR1A, BMPR2, BNIP3, BRINP3,
BSN, CABP1, CACNA1A, CACNA1B, CADM1, CALB1, CAMK2N1, CAPN2, CAPRIN1, CCK, CCL2, CCN3, CCNG1, CCR2, CDK5, CDK5R1, CHL1, CHRM1, CHRM3, CHRNA3, CHRNA4, CLU, CNGA3, CNIH2, CNR2,
CNTNAP2, CNTNAP4, COBL, CPEB1, CPEB3, CPEB4, CPLX1, CPLX2, CPNE6, CRHBP, CRHR1, CRIPT, CRMP1, CYBA, CYBB, DAB2IP, DBN1, DBNL, DENND1A, DICER1, DNER, DPYSL2, DPYSL5, DRD2, DVL1,
ELFN1, ELK1, ELOVL5, EPHA4, EPHA5, EPHA7, EPHB1, EPHB2, EPHB3, FARP1, FEZ1, FGF13, FLNA, FZD3, GABBR1, GABRA5, GCHFR, GNAS, GNB1, GOPC, GPER1, GRIA1, GRIA2, GRIA3, GRIA4,
GRID1, GRID2, GRIK1, GRIK2, GRIK3, GRIK4, GRIK5, GRIN1, GRIN2A, GRIN2B, GRIN2C, GRIN2D, GRIN3A, GRIN3B, GRIP1, GRK4, GRM1, GRM2, GRM6, GRM7, HCN1, HDAC6, HOMER2, HTR5A, HTR6,
HTT, IFNGR1, IGSF9, IGSF9B, IL1RAPL1, IL6ST, KCNA1, KCNA2, KCNB1, KCNC2, KCND1, KCND3, KCNIP1, KCNIP3, KCNIP4, KCNJ14, KLHL1, KLHL20, KNDC1, KPNA1, LAMP1, LAMP5, LRFN3, LRP1, LRP4,
LRP8, LRRK2, LYNX1, MAF1, MAGEE1, MAGI2, MAP1S, MAPK8IP3, MAX, MINK1, MLPH, MME, MPDZ, MTMR2, MTOR, NCDN, NCF1, NCS1, NEURL1, NF1, NGDN, NLGN1, NLGN4X, NPFF, NR1D1,
NSMF, NTRK1, NUMA1, OPA1, P2RY1, PAK1, PCDH8, PCSK2, PDE2A, PEX5L, PI4K2A, PIAS3, PLCB4, PLK2, PLK3, PLXDC1, PPT1, PRKCA, PRKCG, PRSS12, PSD2, PTK2B, PTPRK, PURA, RAB17,
RAB27A, RAB5A, RAB8A, RACK1, RARA, RBM3, RCVRN, RELN, RGS14, RHEB, RIN1, RPL28, RPS6, RPTOR, SACS, SAMD4A, SARM1, SCN8A, SEMA3A, SEZ6, SGCE, SHANK1, SHARPIN, SKOR1, SLC1A4,
SLC32A1, SLC9A6, SNAP47, SNX14, SRCIN1, STAT1, STAU1, STRN3, STX3, SUMO1, SYN1, TACR1, TANC1, TAOK2, TH, THY1, TMEM185A, TNK2, TP63, TPGS1, TRAPPC4, TRIM9, TSC2, TTLL7, TUBB3,
TXN2, UBE2I, UBXN1, UCN, URI1, WFS1, ZDHHC5, ZFYVE27, ZNF385A, ZWINT

Link: http://amigo.geneontology.org/amigo/term/GO:0030425
